competitive fitness: decreased (part 27 of 27)
Saccharomyces cerevisiae S288C, Saccharomyces Genome Database phenotype annotations

The ability of a mutant strain to grow or survive under conditions of direct competition with wild type or other mutants.

Child terms with annotated genes: competitive fitness: decreased (ethanol) (1102); competitive fitness: decreased (nystatin) (126); competitive fitness: decreased (sodium chloride) (94); competitive fitness: decreased (galactose) (20); competitive fitness: decreased (glucitol) (15)

Genes whose perturbation gives this phenotype, continued:
- YOL024W: null, competitive growth, minimal medium, Relative fitness score: 0.998 PMID:18622397
- YOL029C: null, competitive growth, minimal medium, Relative fitness score: 0.998 PMID:18622397; null, homozygous diploid, competitive growth, synthetic oak exudate medium (OAK) PMID:23103169
- YOL035C: null, homozygous diploid, competitive growth, glycerol medium (YPG) PMID:23103169; null, homozygous diploid, competitive growth, rich medium (YPD) w/6% ethanol (ETH) PMID:23103169; null, homozygous diploid, competitive growth, synthetic complete medium (SC) PMID:23103169; 1 more
- YOL036W: null, competitive growth, minimal medium, Relative fitness score: 0.94 PMID:18622397; null, homozygous diploid, competitive growth, glycerol medium (YPG) PMID:23103169; null, homozygous diploid, competitive growth, synthetic complete medium (SC) PMID:23103169; 1 more
- YOL037C: null, competitive growth, minimal medium, Relative fitness score: 0.998 PMID:18622397
- YOL046C: null, competitive growth, minimal medium, Relative fitness score: 0.998 PMID:18622397; null, homozygous diploid, competitive growth, synthetic complete medium (SC) PMID:23103169
- YOL050C: null, competitive growth, minimal medium, Relative fitness score: 0.928 PMID:18622397; null, homozygous diploid, competitive growth, YPD PMID:23103169; null, homozygous diploid, competitive growth, glycerol medium (YPG) PMID:23103169; 1 more
- YOL079W: null, competitive growth, minimal medium, Relative fitness score: 0.978 PMID:18622397; null, homozygous diploid, competitive growth, YPD PMID:23103169; null, homozygous diploid, competitive growth, synthetic complete medium (SC) PMID:23103169
- YOL099C: null, homozygous diploid, competitive growth, synthetic oak exudate medium (OAK) PMID:23103169
- YOL153C: null, competitive growth, minimal medium, Relative fitness score: 0.994 PMID:18622397
- YOL160W: null, systematic mutation set, synthetic complete medium (SC) PMID:12140549
- YOL162W: null, competitive growth, minimal medium, Relative fitness score: 0.993 PMID:18622397; null, homozygous diploid, competitive growth, glycerol medium (YPG) PMID:23103169; null, homozygous diploid, competitive growth, synthetic complete medium (SC) PMID:23103169
- YOP1: null, systematic mutation set, synthetic complete medium (SC) PMID:12140549
- YOR008C-A: null, competitive growth, minimal medium, Relative fitness score: 0.994 PMID:18622397; null, homozygous diploid, competitive growth, glycerol medium (YPG) PMID:23103169; null, homozygous diploid, competitive growth, rich medium (YPD) w/6% ethanol (ETH) PMID:23103169; 1 more
- YOR012W: null, homozygous diploid, competitive growth, synthetic complete medium (SC) PMID:23103169
- YOR015W: null, competitive growth, minimal medium, Relative fitness score: 0.993 PMID:18622397; null, homozygous diploid, competitive growth, synthetic oak exudate medium (OAK) PMID:23103169
- YOR024W: null, competitive growth, minimal medium, Relative fitness score: 0.992 PMID:18622397
- YOR050C: null, homozygous diploid, competitive growth, conditions that mimic Phase II of a batch fermentation (equi PMID:24040173
- YOR053W: null, systematic mutation set, alkaline conditions (pH 8) PMID:12140549; null, competitive growth, minimal medium, Relative fitness score: 0.968 PMID:18622397
- YOR055W: null, competitive growth, minimal medium, Relative fitness score: 0.966 PMID:18622397; null, homozygous diploid, competitive growth, conditions that mimic Phase I of a batch fermentation (equiv PMID:24040173; null, homozygous diploid, competitive growth, conditions that mimic Phase II of a batch fermentation (equi PMID:24040173
- YOR062C: overexpression, competitive growth, decreased abundance within the barFLEX overexpression collection arrayed after 20 generations of poo PMID:23050238; null, homozygous diploid, competitive growth, synthetic complete medium (SC) PMID:23103169; null, homozygous diploid, competitive growth, conditions that mimic Phase II of a batch fermentation (equi PMID:24040173
- YOR072W: null, homozygous diploid, competitive growth, rich medium (YPD) w/6% ethanol (ETH) PMID:23103169
- YOR082C: null, competitive growth, minimal medium, Relative fitness score: 0.977 PMID:18622397; null, homozygous diploid, competitive growth, YPD PMID:23103169; null, homozygous diploid, competitive growth, glycerol medium (YPG) PMID:23103169; 3 more
- YOR097C: null, competitive growth, minimal medium, Relative fitness score: 0.997 PMID:18622397
- YOR1: null, competitive growth, minimal medium, Relative fitness score: 0.986 PMID:18622397; null, homozygous diploid, competitive growth, synthetic complete medium (SC) PMID:23103169
- YOR105W: null, competitive growth, minimal medium, Relative fitness score: 0.965 PMID:18622397
- YOR121C: null, competitive growth, minimal medium, Relative fitness score: 0.996 PMID:18622397
- YOR139C: null, competitive growth, minimal medium, Relative fitness score: 0.992 PMID:18622397; null, homozygous diploid, competitive growth, YPD PMID:23103169; null, homozygous diploid, competitive growth, rich medium (YPD) w/6% ethanol (ETH) PMID:23103169; 2 more
- YOR170W: null, systematic mutation set, synthetic complete medium (SC) PMID:12140549
- YOR186W: null, competitive growth, minimal medium, Relative fitness score: 0.969 PMID:18622397
- YOR199W: null, homozygous diploid, competitive growth, YPD PMID:23103169; null, homozygous diploid, competitive growth, glycerol medium (YPG) PMID:23103169; null, homozygous diploid, competitive growth, rich medium (YPD) w/6% ethanol (ETH) PMID:23103169; 2 more
- YOR200W: null, homozygous diploid, competitive growth, YPD PMID:23103169; null, homozygous diploid, competitive growth, glycerol medium (YPG) PMID:23103169; null, homozygous diploid, competitive growth, rich medium (YPD) w/6% ethanol (ETH) PMID:23103169; 1 more
- YOR248W: null, competitive growth, minimal medium, Relative fitness score: 0.999 PMID:18622397
- YOR268C: null, competitive growth, minimal medium, Relative fitness score: 0.951 PMID:18622397
- YOR277C: null, competitive growth, minimal medium, Relative fitness score: 0.988 PMID:18622397; null, homozygous diploid, competitive growth, glycerol medium (YPG) PMID:23103169; null, homozygous diploid, competitive growth, synthetic oak exudate medium (OAK) PMID:23103169
- YOR283W: null, competitive growth, minimal medium, Relative fitness score: 0.993 PMID:18622397
- YOR300W: null, homozygous diploid, competitive growth, YPD PMID:23103169; null, homozygous diploid, competitive growth, glycerol medium (YPG) PMID:23103169; null, homozygous diploid, competitive growth, rich medium (YPD) w/6% ethanol (ETH) PMID:23103169; 1 more
- YOR302W: null, systematic mutation set, synthetic medium (minimal +his/leu/ura medium) PMID:12140549; null, homozygous diploid, competitive growth, glycerol medium (YPG) PMID:23103169; null, homozygous diploid, competitive growth, synthetic complete medium (SC) PMID:23103169
- YOR309C: null, homozygous diploid, competitive growth, YPD (16 h) PMID:16738548; null, competitive growth, minimal medium, Relative fitness score: 0.8 PMID:18622397; null, homozygous diploid, competitive growth, YPD PMID:23103169; 4 more
- YOR314W (uncharacterized protein): null, competitive growth, minimal medium, Relative fitness score: 0.998 PMID:18622397
- YOR325W: null, homozygous diploid, competitive growth, glycerol medium (YPG) PMID:23103169; null, homozygous diploid, competitive growth, synthetic complete medium (SC) PMID:23103169
- YOR331C: null, homozygous diploid, competitive growth, YPD PMID:23103169; null, homozygous diploid, competitive growth, glycerol medium (YPG) PMID:23103169; null, homozygous diploid, competitive growth, rich medium (YPD) w/6% ethanol (ETH) PMID:23103169; 2 more
- YOR333C: null, competitive growth, minimal medium, Relative fitness score: 0.992 PMID:18622397; null, homozygous diploid, competitive growth, YPD PMID:23103169; null, homozygous diploid, competitive growth, glycerol medium (YPG) PMID:23103169; 1 more
- YOR338W: null, competitive growth, minimal medium, Relative fitness score: 0.997 PMID:18622397
- YOR342C: null, competitive growth, minimal medium, Relative fitness score: 0.989 PMID:18622397; null, homozygous diploid, competitive growth, synthetic complete medium (SC) PMID:23103169
- YOR345C: null, competitive growth, minimal medium, Relative fitness score: 0.992 PMID:18622397; null, homozygous diploid, competitive growth, glycerol medium (YPG) PMID:23103169; null, homozygous diploid, competitive growth, synthetic complete medium (SC) PMID:23103169
- YOR364W: null, competitive growth, minimal medium, Relative fitness score: 0.986 PMID:18622397
- YOR365C: null, competitive growth, minimal medium, Relative fitness score: 0.978 PMID:18622397; null, homozygous diploid, competitive growth, synthetic oak exudate medium (OAK) PMID:23103169
- YOR366W: null, competitive growth, minimal medium, Relative fitness score: 0.993 PMID:18622397; null, homozygous diploid, competitive growth, YPD PMID:23103169; null, homozygous diploid, competitive growth, glycerol medium (YPG) PMID:23103169; 1 more
- YOR376W: null, competitive growth, minimal medium, Relative fitness score: 0.997 PMID:18622397; null, homozygous diploid, competitive growth, synthetic oak exudate medium (OAK) PMID:23103169
- YOR379C: null, competitive growth, minimal medium, Relative fitness score: 0.993 PMID:18622397; null, homozygous diploid, competitive growth, YPD PMID:23103169; null, homozygous diploid, competitive growth, glycerol medium (YPG) PMID:23103169; 1 more
- YOS9: null, competitive growth, minimal medium, Relative fitness score: 0.987 PMID:18622397; null, homozygous diploid, competitive growth, glycerol medium (YPG) PMID:23103169; null, homozygous diploid, competitive growth, conditions that mimic Phase II of a batch fermentation (equi PMID:24040173
- YOX1: null, competitive growth, minimal medium, Relative fitness score: 0.985 PMID:18622397; overexpression, competitive growth, decreased abundance within the barFLEX overexpression collection arrayed after 20 generations of poo PMID:23050238
- YPD1: reduction of function, competitive growth, minimal medium, Relative fitness score: 0.916 PMID:18622397
- YPF1: overexpression, competitive growth, decreased abundance within the barFLEX overexpression collection arrayed after 20 generations of poo PMID:23050238
- YPI1: reduction of function, competitive growth, minimal medium, Relative fitness score: 0.995 PMID:18622397
- YPK1: null, systematic mutation set, alkaline conditions (pH 8) PMID:12140549; null, homozygous diploid, competitive growth, YPD, Relative fitness score: 0.874 PMID:15716499; null, homozygous diploid, competitive growth, YPD (16 h) PMID:16738548; 5 more
- YPK2: null, competitive growth, minimal medium, Relative fitness score: 0.996 PMID:18622397
- YPK3: null, competitive growth, minimal medium, Relative fitness score: 0.98 PMID:18622397
- YPK9: null, competitive growth, minimal medium, Relative fitness score: 0.986 PMID:18622397; null, homozygous diploid, competitive growth, synthetic complete medium (SC) PMID:23103169
- YPL025C: null, competitive growth, minimal medium, Relative fitness score: 0.974 PMID:18622397
- YPL039W: null, homozygous diploid, competitive growth, glycerol medium (YPG) PMID:23103169; null, homozygous diploid, competitive growth, rich medium (YPD) w/6% ethanol (ETH) PMID:23103169
- YPL062W: null, homozygous diploid, competitive growth, YPD (16 h) PMID:16738548; null, competitive growth, minimal medium, Relative fitness score: 0.776 PMID:18622397; null, homozygous diploid, competitive growth, glycerol medium (YPG) PMID:23103169
- YPL068C: null, homozygous diploid, competitive growth, YPD, Relative fitness score: 0.942 PMID:15716499; null, homozygous diploid, competitive growth, YPD (16 h) PMID:16738548; null, competitive growth, minimal medium, Relative fitness score: 0.922 PMID:18622397
- YPL071C: null, competitive growth, minimal medium, Relative fitness score: 0.999 PMID:18622397
- YPL073C: null, competitive growth, minimal medium, Relative fitness score: 0.969 PMID:18622397
- YPL077C: null, homozygous diploid, competitive growth, synthetic complete medium (SC) PMID:23103169; null, homozygous diploid, competitive growth, synthetic oak exudate medium (OAK) PMID:23103169
- YPL080C: null, competitive growth, minimal medium, Relative fitness score: 0.847 PMID:18622397; null, homozygous diploid, competitive growth, YPD PMID:23103169; null, homozygous diploid, competitive growth, glycerol medium (YPG) PMID:23103169; 3 more
- YPL088W: null, competitive growth, minimal medium, Relative fitness score: 0.975 PMID:18622397
- YPL102C: null, homozygous diploid, competitive growth, YPD (16 h) PMID:16738548; null, competitive growth, minimal medium, Relative fitness score: 0.821 PMID:18622397; null, homozygous diploid, competitive growth, YPD PMID:23103169; 4 more
- YPL108W: null, competitive growth, minimal medium, Relative fitness score: 0.977 PMID:18622397
- YPL114W: null, competitive growth, minimal medium, Relative fitness score: 0.998 PMID:18622397
- YPL136W: null, homozygous diploid, competitive growth, synthetic complete medium (SC) PMID:23103169
- YPL150W: null, competitive growth, minimal medium, Relative fitness score: 0.957 PMID:18622397; null, homozygous diploid, competitive growth, glycerol medium (YPG) PMID:23103169; null, homozygous diploid, competitive growth, synthetic oak exudate medium (OAK) PMID:23103169
- YPL182C: null, homozygous diploid, competitive growth, rich medium (YPD) w/6% ethanol (ETH) PMID:23103169
- YPL197C: null, competitive growth, minimal medium, Relative fitness score: 0.991 PMID:18622397
- YPL199C: null, competitive growth, minimal medium, Relative fitness score: 0.999 PMID:18622397
- YPL205C: null, homozygous diploid, competitive growth, YPD (16 h) PMID:16738548; null, competitive growth, minimal medium, Relative fitness score: 0.789 PMID:18622397; null, homozygous diploid, competitive growth, YPD PMID:23103169; 3 more
- YPL216W: null, competitive growth, minimal medium, Relative fitness score: 0.978 PMID:18622397
- YPL229W: null, competitive growth, minimal medium, Relative fitness score: 0.998 PMID:18622397
- YPL245W: null, competitive growth, minimal medium, Relative fitness score: 0.932 PMID:18622397
- YPL247C: null, homozygous diploid, competitive growth, synthetic oak exudate medium (OAK) PMID:23103169
- YPL257W: null, homozygous diploid, competitive growth, synthetic oak exudate medium (OAK) PMID:23103169
- YPL261C: null, competitive growth, minimal medium, Relative fitness score: 0.676 PMID:18622397; null, homozygous diploid, competitive growth, glycerol medium (YPG) PMID:23103169; null, homozygous diploid, competitive growth, synthetic complete medium (SC) PMID:23103169; 2 more
- YPQ1: null, competitive growth, minimal medium, Relative fitness score: 0.969 PMID:18622397
- YPQ2: null, homozygous diploid, competitive growth, synthetic complete medium (SC) PMID:23103169
- YPR003C: null, systematic mutation set, synthetic complete medium (SC) PMID:12140549; null, competitive growth, minimal medium, Relative fitness score: 0.999 PMID:18622397; null, homozygous diploid, competitive growth, synthetic complete medium (SC) PMID:23103169
- YPR012W: null, systematic mutation set, synthetic complete medium (SC) PMID:12140549
- YPR014C: null, competitive growth, minimal medium, Relative fitness score: 0.975 PMID:18622397
- YPR027C: null, competitive growth, minimal medium, Relative fitness score: 0.993 PMID:18622397; null, homozygous diploid, competitive growth, synthetic oak exudate medium (OAK) PMID:23103169
- YPR039W: null, homozygous diploid, competitive growth, glycerol medium (YPG) PMID:23103169
- YPR050C: null, competitive growth, minimal medium, Relative fitness score: 0.895 PMID:18622397; null, homozygous diploid, competitive growth, YPD PMID:23103169; null, homozygous diploid, competitive growth, glycerol medium (YPG) PMID:23103169; 2 more
- YPR053C (uncharacterized protein): null, competitive growth, minimal medium, Relative fitness score: 0.984 PMID:18622397; null, homozygous diploid, competitive growth, synthetic oak exudate medium (OAK) PMID:23103169
- YPR059C: null, competitive growth, minimal medium, Relative fitness score: 0.981 PMID:18622397; null, homozygous diploid, competitive growth, rich medium (YPD) w/6% ethanol (ETH) PMID:23103169; null, homozygous diploid, competitive growth, synthetic complete medium (SC) PMID:23103169
- YPR063C: null, homozygous diploid, competitive growth, synthetic oak exudate medium (OAK) PMID:23103169
- YPR064W: null, competitive growth, minimal medium, Relative fitness score: 0.974 PMID:18622397; null, homozygous diploid, competitive growth, synthetic complete medium (SC) PMID:23103169; null, homozygous diploid, competitive growth, synthetic oak exudate medium (OAK) PMID:23103169; 1 more
- YPR078C: null, competitive growth, minimal medium, Relative fitness score: 0.986 PMID:18622397
- YPR084W: null, competitive growth, minimal medium, Relative fitness score: 0.946 PMID:18622397; null, homozygous diploid, competitive growth, glycerol medium (YPG) PMID:23103169
- YPR089W: null, competitive growth, minimal medium, Relative fitness score: 0.998 PMID:18622397
- YPR096C: null, competitive growth, minimal medium, Relative fitness score: 0.969 PMID:18622397
- YPR099C (uncharacterized protein): null, homozygous diploid, competitive growth, YPD PMID:23103169; null, homozygous diploid, competitive growth, glycerol medium (YPG) PMID:23103169; null, homozygous diploid, competitive growth, rich medium (YPD) w/6% ethanol (ETH) PMID:23103169; 2 more
- YPR123C: null, competitive growth, minimal medium, Relative fitness score: 0.979 PMID:18622397; null, homozygous diploid, competitive growth, YPD PMID:23103169; null, homozygous diploid, competitive growth, glycerol medium (YPG) PMID:23103169; 2 more
- YPR127W: null, homozygous diploid, competitive growth, synthetic oak exudate medium (OAK) PMID:23103169
- YPR130C: null, competitive growth, minimal medium, Relative fitness score: 0.938 PMID:18622397; null, homozygous diploid, competitive growth, YPD PMID:23103169; null, homozygous diploid, competitive growth, rich medium (YPD) w/6% ethanol (ETH) PMID:23103169; 2 more
- YPR146C: null, homozygous diploid, competitive growth, YPD PMID:23103169; null, homozygous diploid, competitive growth, glycerol medium (YPG) PMID:23103169; null, homozygous diploid, competitive growth, synthetic oak exudate medium (OAK) PMID:23103169
- YPR147C: null, homozygous diploid, competitive growth, synthetic oak exudate medium (OAK) PMID:23103169
- YPR148C: null, competitive growth, minimal medium, Relative fitness score: 0.974 PMID:18622397
- YPR170C: null, competitive growth, minimal medium, Relative fitness score: 0.968 PMID:18622397
- YPR172W: null, homozygous diploid, competitive growth, synthetic oak exudate medium (OAK) PMID:23103169
- YPR196W: null, competitive growth, minimal medium, Relative fitness score: 0.999 PMID:18622397
- YPR197C: null, homozygous diploid, competitive growth, YPD PMID:23103169; null, homozygous diploid, competitive growth, glycerol medium (YPG) PMID:23103169
- YPS1 (aspartyl protease): null, systematic mutation set, alkaline conditions (pH 8) PMID:12140549; null, homozygous diploid, competitive growth, synthetic oak exudate medium (OAK) PMID:23103169
- YPS5: null, competitive growth, minimal medium, Relative fitness score: 0.993 PMID:18622397
- YPS7: null, homozygous diploid, competitive growth, glycerol medium (YPG) PMID:23103169; null, homozygous diploid, competitive growth, synthetic complete medium (SC) PMID:23103169; null, homozygous diploid, competitive growth, synthetic oak exudate medium (OAK) PMID:23103169
- YPT1: reduction of function, competitive growth, minimal medium, Relative fitness score: 0.964 PMID:18622397
- YPT10: null, competitive growth, minimal medium, Relative fitness score: 0.928 PMID:18622397; null, homozygous diploid, competitive growth, conditions that mimic Phase II of a batch fermentation (equi PMID:24040173
- YPT11: null, competitive growth, minimal medium, Relative fitness score: 0.998 PMID:18622397
- YPT31: null, competitive growth, minimal medium, Relative fitness score: 0.983 PMID:18622397
- YPT32: null, homozygous diploid, competitive growth, glycerol medium (YPG) PMID:23103169; null, homozygous diploid, competitive growth, synthetic oak exudate medium (OAK) PMID:23103169
- YPT35: null, competitive growth, minimal medium, Relative fitness score: 0.999 PMID:18622397
- YPT52: null, competitive growth, minimal medium, Relative fitness score: 0.995 PMID:18622397; null, homozygous diploid, competitive growth, glycerol medium (YPG) PMID:23103169; null, homozygous diploid, competitive growth, rich medium (YPD) w/6% ethanol (ETH) PMID:23103169; 1 more
- YPT6: null, homozygous diploid, competitive growth, YPD, Relative fitness score: 0.867 PMID:15716499; null, homozygous diploid, competitive growth, YPD (16 h) PMID:16738548; null, competitive growth, minimal medium, Relative fitness score: 0.989 PMID:18622397; 6 more
- YPT7: null, competitive growth, minimal medium, Relative fitness score: 0.873 PMID:18622397; null, homozygous diploid, competitive growth, glycerol medium (YPG) PMID:23103169; null, homozygous diploid, competitive growth, rich medium (YPD) w/6% ethanol (ETH) PMID:23103169; 2 more
- YRA1: reduction of function, competitive growth, minimal medium, Relative fitness score: 0.982 PMID:18622397
- YRA2: null, competitive growth, minimal medium, Relative fitness score: 0.986 PMID:18622397; null, homozygous diploid, competitive growth, synthetic complete medium (SC) PMID:23103169
- YRB1: reduction of function, competitive growth, minimal medium, Relative fitness score: 0.950 PMID:18622397
- YRB30: null, competitive growth, minimal medium, Relative fitness score: 0.995 PMID:18622397
- YRF1-6: null, competitive growth, minimal medium, Relative fitness score: 0.995 PMID:18622397
- YSC83: null, competitive growth, minimal medium, Relative fitness score: 0.998 PMID:18622397; null, homozygous diploid, competitive growth, YPD PMID:23103169; null, homozygous diploid, competitive growth, glycerol medium (YPG) PMID:23103169; 2 more
- YSC84: null, competitive growth, minimal medium, Relative fitness score: 0.996 PMID:18622397
- YSH1: reduction of function, competitive growth, minimal medium, Relative fitness score: 0.993 PMID:18622397
- YSP2: overexpression, competitive growth, decreased abundance within the barFLEX overexpression collection arrayed after 20 generations of poo PMID:23050238
- YSY6: null, systematic mutation set, alkaline conditions (pH 8) PMID:12140549
- YTA12: null, homozygous diploid, competitive growth, YPD, Relative fitness score: 0.811 PMID:15716499; null, homozygous diploid, competitive growth, YPD PMID:23103169; null, homozygous diploid, competitive growth, glycerol medium (YPG) PMID:23103169; 2 more
- YTA7: null, homozygous diploid, competitive growth, YPD, Relative fitness score: 0.957 PMID:15716499; null, homozygous diploid, competitive growth, YPD (16 h) PMID:16738548; null, competitive growth, minimal medium, Relative fitness score: 0.911 PMID:18622397; 5 more
- YTH1: reduction of function, competitive growth, minimal medium, Relative fitness score: 0.996 PMID:18622397
- YTM1: reduction of function, competitive growth, minimal medium, Relative fitness score: 0.980 PMID:18622397
- YTP1: null, homozygous diploid, competitive growth, glycerol medium (YPG) PMID:23103169; null, homozygous diploid, competitive growth, rich medium (YPD) w/6% ethanol (ETH) PMID:23103169; null, homozygous diploid, competitive growth, synthetic oak exudate medium (OAK) PMID:23103169
- YUH1: null, competitive growth, minimal medium, Relative fitness score: 0.999 PMID:18622397; null, homozygous diploid, competitive growth, YPD PMID:23103169; null, homozygous diploid, competitive growth, synthetic oak exudate medium (OAK) PMID:23103169
- YUR1: null, homozygous diploid, competitive growth, YPD, Relative fitness score: 0.972 PMID:15716499; null, competitive growth, minimal medium, Relative fitness score: 0.976 PMID:18622397; null, homozygous diploid, competitive growth, YPD PMID:23103169
- YVH1 (tyrosine protein phosphatase YVH1): null, homozygous diploid, competitive growth, YPD, Relative fitness score: 0.746 PMID:15716499; null, homozygous diploid, competitive growth, YPD PMID:23103169; null, homozygous diploid, competitive growth, glycerol medium (YPG) PMID:23103169; 3 more
- ZAP1: null, homozygous diploid, competitive growth, YPD, Relative fitness score: 0.91 PMID:15716499; null, homozygous diploid, competitive growth, YPD PMID:23103169; null, homozygous diploid, competitive growth, glycerol medium (YPG) PMID:23103169; 1 more
- ZDS1: overexpression, competitive growth, decreased abundance within the barFLEX overexpression collection arrayed after 20 generations of poo PMID:23050238; null, homozygous diploid, competitive growth, YPD PMID:23103169; null, homozygous diploid, competitive growth, rich medium (YPD) w/6% ethanol (ETH) PMID:23103169; 1 more
- ZDS2 (Zds2p): overexpression, competitive growth, decreased abundance within the barFLEX overexpression collection arrayed after 20 generations of poo PMID:23050238; null, homozygous diploid, competitive growth, rich medium (YPD) w/6% ethanol (ETH) PMID:23103169
- ZEO1 (Zeo1p): null, homozygous diploid, competitive growth, glycerol medium (YPG) PMID:23103169; null, homozygous diploid, competitive growth, synthetic complete medium (SC) PMID:23103169; null, homozygous diploid, competitive growth, synthetic oak exudate medium (OAK) PMID:23103169
- ZIP2 (Zip2p): null, competitive growth, minimal medium, Relative fitness score: 0.985 PMID:18622397
- ZNG1: null, competitive growth, minimal medium, Relative fitness score: 0.936 PMID:18622397; null, homozygous diploid, competitive growth, synthetic complete medium (SC) PMID:23103169
- ZPR1: reduction of function, competitive growth, minimal medium, Relative fitness score: 0.997 PMID:18622397
- ZRC1: null, competitive growth, minimal medium, Relative fitness score: 0.827 PMID:18622397
- ZRG17: null, competitive growth, minimal medium, Relative fitness score: 0.965 PMID:18622397; null, homozygous diploid, competitive growth, synthetic oak exudate medium (OAK) PMID:23103169
- ZRG8: null, homozygous diploid, competitive growth, synthetic oak exudate medium (OAK) PMID:23103169
- ZRT1: null, competitive growth, minimal medium, Relative fitness score: 0.948 PMID:18622397; null, homozygous diploid, competitive growth, conditions that mimic Phase I of a batch fermentation (equiv PMID:24040173
- ZRT2: null, competitive growth, minimal medium, Relative fitness score: 0.996 PMID:18622397; null, homozygous diploid, competitive growth, conditions that mimic Phase II of a batch fermentation (equi PMID:24040173
- ZRT3: null, homozygous diploid, competitive growth, conditions that mimic Phase II of a batch fermentation (equi PMID:24040173
- ZTA1: null, competitive growth, minimal medium, Relative fitness score: 0.948 PMID:18622397
- ZUO1: null, homozygous diploid, competitive growth, YPD, Relative fitness score: 0.829 PMID:15716499; null, homozygous diploid, competitive growth, YPD PMID:23103169; null, homozygous diploid, competitive growth, glycerol medium (YPG) PMID:23103169; 3 more
- ZWF1: null, competitive growth, minimal medium, Relative fitness score: 0.604 PMID:18622397

Further genes annotated to more specific terms (16):
MSN2 ICL1 GAL2 SIP3 PUT1 YNR068C NTG2 YFL040W YOR029W GTT2 GAL3 POT1 GPT2 YGR122W RIM20 ABZ2
